# bullous pemphigoid

Organism: Xenopus tropicalis
Source: Alliance of Genome Resources disease annotations
Evidence codes: IEA electronic annotation

A pemphigoid that is characterized by large blisters.

Associated genes (6):
- col17a1 (collagen, type XVII, alpha 1): implicated via orthology, IEA based on Col17a1 (Mmu)
- f2 (coagulation factor II, thrombin): marker via orthology, IEA based on F2 (Hsa)
- LOC100494743 (intercellular adhesion molecule 5): marker via orthology, IEA based on ICAM1 (Hsa)
- LOC100494903 (intercellular adhesion molecule 5): marker via orthology, IEA based on ICAM1 (Hsa)
- vegfa (vascular endothelial growth factor A): marker via orthology, IEA based on VEGFA (Hsa)
- vegfb (vascular endothelial growth factor B): marker via orthology, IEA based on VEGFA (Hsa)

Identifier: DOID:8506
Synonyms: autoimmune bullous skin disease
Parent terms: is a pemphigoid
